biophysical
Homo sapiens, Harmonizome dataset GeneRIF Biological Term Annotations

Set type: biological term
Association: gene-biological term associations from literature-supported statements describing functions of genes
Measurement: association by literature curation

Genes (129):
ACOT12 ADORA3 ADSL ALB ANO1 ANXA2 APOA1 APOB APP ATP7B B2M BRCA1 BST2 CABP1 CACNA1C CACNA1F CACNA1H CASR CD1D CD44 CD82 CFTR CHRNA7 CISD1 CLCN5
CLIC1 CR2 CRYAA CRYAB CRYBA1 CYB5A DARS2 DHODH DMD DPP6 DYNLL1 ELN EME1 F8 FADD FBLN5 FGF12 FLNA GJA3 GJB2 GJB6 GLP1R GRB2 HBB HCK
HMGB2 HRAS HSP90AA1 HSPE1 ICAM1 IL6ST ITGAL KCND2 KCND3 KCNE1 KCNE2 KCNH2 KCNJ2 KCNMA1 KCNQ1 KCNQ2 KCNQ3 KCTD6 LDHA LIFR MPO MS4A1 MSH2 MSH3 MUS81
MYC MYOM1 NCK2 NEK9 NF1 NPHS1 NPM1 OCRL PDCD1 PDCD6IP PGK1 PKM PPP2CA PRNP RAB8A RYR2 SCN1A SCN2A SCN3A SCN4A SCN5A SCN9A SELP SELPLG SFTPB
SIRT1 SLBP SLC5A8 SLC6A3 SNCA SNCB SNCG SOD1 STIM1 STIM2 STMN1 STRN3 SYK SYNGR1 TARDBP TAX1BP3 TERT TGFBI THBS2 THBS4 TNNT2 TOMM70 TP53 TRPC6 TRPM4
TTN TTR TUBB1 VAV1
